# MP_DECREASED_BASAL_METABOLISM

Organism: Mus musculus
Source: MSigDB 2026.2.Mm, Mammalian Phenotype Ontology

decrease in heat production of an organism at the lowest level of cell chemistry in an inactive, awake, and fasting state

Members (13):
Acot13, C2cd5, Cavin1, Dll1, Htr6, Leap2, Ndufa1, Nucks1, Oma1, Pitrm1, Tbc1d4, Umod, Uqcrfs1

Exact source: MP:0020234
